Organism: Homo sapiens
Source: Enrichr library Azimuth 2023
Set type: marker genes of a cell type
Resource: https://azimuth.hubmapconsortium.org/

Genes (9):
- BCL11B (BCL11 transcription factor B)
- CAMK4 (calcium/calmodulin dependent protein kinase IV)
- ITK (IL2 inducible T cell kinase)
- PARP8 (poly(ADP-ribose) polymerase family member 8)
- PRKCQ (protein kinase C theta)
- PTPRC (protein tyrosine phosphatase receptor type C)
- SKAP1 (src kinase associated phosphoprotein 1)
- TC2N (tandem C2 domains, nuclear)
- THEMIS (thymocyte selection associated)

Gene list: Heart-L2-T
